Compound: WAY-353297
Species: Homo sapiens
Database: Probes & Drugs

Targets (4):
- KDM4E (lysine demethylase 4E): biochemical pActivity 5.15
- RECQL (RecQ like helicase): biochemical pActivity 5.15
- MAPT (microtubule associated protein tau): biochemical pActivity 4.6
- HPGD (15-hydroxyprostaglandin dehydrogenase): biochemical pActivity 4.45
